Organism: Xenopus laevis
Source: Gene Ontology annotations
Aspect: cellular component
Evidence codes: IEA electronic annotation

Genes annotated directly (2):
- gabbr1.L (gamma-aminobutyric acid (GABA) B receptor, 1 L homeolog): part of, IEA
- gabbr1.S (gamma-aminobutyric acid (GABA) B receptor, 1 S homeolog): part of, IEA

GO term: G protein-coupled receptor dimeric complex
A protein complex that contains two G protein-coupled receptors.
Identifier: GO:0038037
Synonyms: G-protein coupled receptor dimer; G-protein coupled receptor dimeric complex; GPCR dimer
Parent terms: is a G protein-coupled receptor complex
